Organism: Saccharomyces cerevisiae S288C
Source: Gene Ontology annotations
Aspect: biological process
Evidence codes: IBA biological aspect of ancestor; IDA direct assay; IEA electronic annotation; IGI genetic interaction; IMP mutant phenotype

Genes annotated directly (11):
- TIF11 (translation initiation complex factor eIF1A): involved in, IDA PMID:12008673; IMP PMID:12514125; IDA PMID:15664195; IMP PMID:15838098; 3 more
- SUI2 (translation initiation factor eIF2 subunit alpha): involved in, IDA PMID:12008673
- GCD11 (translation initiation factor eIF2 subunit gamma): involved in, IDA PMID:12008673; IBA; IEA
- PAT1 (deadenylation-dependent mRNA-decapping factor PAT1): involved in, IMP PMID:20832728
- TMA64 (Tma64p): involved in, IEA; IBA
- RDN18-1 (18S ribosomal RNA): involved in, IMP PMID:18708582; IMP PMID:20699223
- SUI3 (translation initiation factor eIF2 subunit beta): involved in, IDA PMID:12008673; IMP PMID:16449648; IBA
- TIF3 (Tif3p): involved in, IMP PMID:23236192; IBA
- SUI1 (translation initiation factor eIF1): involved in, IDA PMID:12008673; IDA PMID:15664195; IDA PMID:17434125; IDA PMID:17504939; 2 more
- BUD27 (prefoldin-like protein): involved in, IGI with GCD11 PMID:19387492; IGI with SUI2 PMID:19387492; IGI with TIF11 PMID:19387492; IGI with SUI3 PMID:19387492; 5 more
- RDN18-2 (18S ribosomal RNA): involved in, IMP PMID:18708582; IMP PMID:20699223

GO term: formation of translation preinitiation complex
The joining of the small ribosomal subunit, ternary complex, and mRNA.
Identifier: GO:0001731
Synonyms: formation of translation pre-initiation complex; translation preinitiation complex assembly
Parent terms: is a protein-RNA complex assembly; part of cytoplasmic translational initiation
